PHKG2 (Homo sapiens): relations recorded in MSigDB transcription factor motif sets

PHKG2 has its expression controlled by MAZ; NRF1; PAX4; PPARA [PMID 19710929].